Organism: Homo sapiens
Source: Enrichr library Azimuth 2023
Set type: marker genes of a cell type
Resource: https://azimuth.hubmapconsortium.org/

Genes (9):
WNT16 CTD-2586B10.1 AC022182.3 RP5-1180C18.1 RP11-799O21.2 SLC66A1LP IRF4 ABHD17AP6 RP11-77H9.8

Gene list: Fetal Development-L2-Stomach-Lymphatic Endothelial Cells
